Homeodomain
Homo sapiens, Enrichr library Pfam Domains 2019

Set type: genes whose proteins contain a domain or belong to a family
Resource: https://pfam.xfam.org/

Genes (217):
ADNP, ALX1, ALX3, ALX4, ARGFX, ARX, BARHL1, BARHL2, BARX1, BARX2, BSX, CDX1, CDX2, CDX4, CERS2, CERS3, CERS4, CERS5, CERS6, CRX, CUX1, CUX2, DBX1, DBX2, DLX1,
DLX2, DLX3, DLX4, DLX5, DLX6, DMBX1, DPRX, DRGX, DUX1, DUX3, DUX4, DUX4L2, DUX4L3, DUX4L4, DUX4L5, DUX4L6, DUX4L7, DUX4L9, DUX5, DUXA, EMX1, EMX2, EN1, EN2, ESX1,
EVX1, EVX2, GBX1, GBX2, GSC, GSC2, GSX1, GSX2, HESX1, HHEX, HLX, HMBOX1, HMX1, HMX2, HMX3, HOPX, HOXA1, HOXA10, HOXA11, HOXA13, HOXA2, HOXA3, HOXA4, HOXA5, HOXA6,
HOXA7, HOXA9, HOXB1, HOXB13, HOXB2, HOXB3, HOXB4, HOXB5, HOXB6, HOXB7, HOXB8, HOXB9, HOXC10, HOXC11, HOXC12, HOXC13, HOXC4, HOXC5, HOXC6, HOXC8, HOXC9, HOXD1, HOXD10, HOXD11, HOXD12,
HOXD13, HOXD3, HOXD4, HOXD8, HOXD9, ISL1, ISL2, ISX, LBX1, LBX2, LEUTX, LHX1, LHX2, LHX3, LHX4, LHX5, LHX6, LHX8, LHX9, LMX1A, LMX1B, MEOX1, MEOX2, MIXL1, MNX1,
MSX1, MSX2, NANOG, NANOGNB, NANOGP1, NANOGP8, NKX1-1, NKX1-2, NKX2-1, NKX2-2, NKX2-3, NKX2-4, NKX2-5, NKX2-6, NKX2-8, NKX3-1, NKX3-2, NKX6-1, NKX6-2, NKX6-3, NOBOX, NOTO, ONECUT1, ONECUT2, ONECUT3,
OTP, OTX1, OTX2, PAX3, PAX4, PAX6, PAX7, PBX1, PBX2, PBX3, PBX4, PDX1, PHOX2A, PHOX2B, PITX1, PITX2, PITX3, POU1F1, POU2F1, POU2F2, POU2F3, POU3F1, POU3F2, POU3F3, POU3F4,
POU4F1, POU4F2, POU4F3, POU5F1, POU5F1B, POU5F2, POU6F1, POU6F2, PROP1, PRRX1, PRRX2, RAX, RAX2, RHOXF1, RHOXF2, RHOXF2B, SATB1, SATB2, SEBOX, SHOX, SHOX2, SIX1, SIX2, SIX3, SIX4,
SIX5, SIX6, TLX1, TLX2, TLX3, UNCX, VAX1, VAX2, VENTX, VSX1, VSX2, ZFHX2, ZFHX3, ZFHX4, ZHX1, ZHX2, ZHX3
